# PMC3751673-1297-9716-44-68.nxml--Down-regulated Genes

Organism: Homo sapiens
Source: Enrichr library Rummagene signatures
Set type: gene sets mined from supplementary tables of open-access papers
Resource: https://rummagene.com/

Labelled down (18):
- AIMP1 (aminoacyl tRNA synthetase complex interacting multifunctional protein 1)
- BMP2 (bone morphogenetic protein 2)
- CCL11 (C-C motif chemokine ligand 11)
- CCL13 (C-C motif chemokine ligand 13)
- CCL20 (C-C motif chemokine ligand 20)
- CCL5 (C-C motif chemokine ligand 5)
- CCL8 (C-C motif chemokine ligand 8)
- CXCL10 (C-X-C motif chemokine ligand 10)
- CXCL12 (C-X-C motif chemokine ligand 12)
- CXCL9 (C-X-C motif chemokine ligand 9)
- CXCR1 (C-X-C motif chemokine receptor 1)
- CXCR3 (C-X-C motif chemokine receptor 3)
- IFNG (interferon gamma)
- IL2RB (interleukin 2 receptor subunit beta)
- MIF (macrophage migration inhibitory factor)
- TNFSF10 (TNF superfamily member 10)
- TNFSF4 (TNF superfamily member 4)
- VEGFA (vascular endothelial growth factor A)

Study: PMC3751673
